Spectosis drivers, FerrDb: gene and evidence
Organism: Homo sapiens

NLRP3: Furthermore, short NLRP3 (miniNLRP3) fragments in RBCs are identified to engage in the assembly of NLRP3-apoptosis-associated speck-like protein containing a CARD (ASC)-caspase-8 complex. Activated caspase-8 directly induces the proteolysis of b-spectrin, thereby disrupting the skeletal network of the RBC membrane, a process we refer to as spectosis [NLRP3 promotes Spectosis; validated; PMID 40252640]
CASP8: Activated caspase-8 directly induces the proteolysis of b-spectrin, thereby disrupting the skeletal network of the RBC membrane, a process we refer to as spectosis [CASP8 promotes Spectosis; validated; PMID 40252640]
